Compound: OLPRINONE
Species: Homo sapiens
Database: Probes & Drugs

Targets (10):
- GABRA1 (gamma-aminobutyric acid type A receptor subunit alpha1): biochemical pActivity 4.56
- NFKB1 (nuclear factor kappa B subunit 1): biochemical pActivity 7.1
- HPGD (15-hydroxyprostaglandin dehydrogenase): biochemical pActivity 4.65
- PMP22 (peripheral myelin protein 22): biochemical pActivity 4.12
- PDE3A (phosphodiesterase 3A): biochemical pActivity 6.15
- CYP3A4 (cytochrome P450 family 3 subfamily A member 4): biochemical pActivity 6.9
- HSD17B10 (hydroxysteroid 17-beta dehydrogenase 10): biochemical pActivity 4.5
- BLM (BLM RecQ like helicase): biochemical pActivity 5.1
- PDE4A (phosphodiesterase 4A): biochemical pActivity 5.29
- CHRM1 (cholinergic receptor muscarinic 1): biochemical pActivity 7.55
